WAY-663688
Homo sapiens, Probes & Drugs

Targets (4):
- RORC (RAR related orphan receptor C): biochemical pActivity 4.55
- LMNA (lamin A/C): biochemical pActivity 4.45
- ALDH1A1 (aldehyde dehydrogenase 1 family member A1): biochemical pActivity 4.4
- THRB (thyroid hormone receptor beta): biochemical pActivity 7.15
